# regulation of relaxation of muscle

Organism: Homo sapiens
Source: Harmonizome dataset GO Biological Process Annotations 2015
Set type: biological process

Any process that modulates the frequency, rate or extent of relaxation of muscle. (Gene Ontology, GO_1901077)

Genes (8):
PLN, SLN, PDE4D, PDE4B, CAMK2D, SRI, HRC, CAMK2G

Link: http://amigo.geneontology.org/amigo/term/GO:1901077
